Organism: Mus musculus
Source: Mouse Genome Informatics, Mammalian Phenotype annotations of single-gene genotypes

Genes whose perturbation gives this phenotype (57):
- Atad5 (ATPase family, AAA domain containing 5): Atad5<Gt(RRF055)Byg>/Atad5<+> PMID:21901109
- Atm (ataxia telangiectasia mutated): Atm<tm1Awb>/Atm<tm1Awb> PMID:8689683; Atm<tm1Bal>/Atm<tm1Bal> PMID:8843194; Atm<tm1Fwa>/Atm<tm1Fwa> PMID:10716718; 7 more
- Bmf (BCL2 modifying factor): Bmf<tm1.1Ast>/Bmf<tm1.1Ast> PMID:18299399
- Brca1 (breast cancer 1, early onset): Brca1<tm5.1Cxd>/Brca1<tm5.1Cxd> PMID:19996295
- Brca2 (breast cancer 2, early onset): Brca2<tm1Cam>/Brca2<tm1Cam> PMID:9537225; Brca2<tm1Cbl>/Brca2<tm1Cbl> PMID:9398843
- Cdkn1a (cyclin dependent kinase inhibitor 1A): Cdkn1a<tm1Tyj>/Cdkn1a<tm1Tyj> PMID:11507077
- Cdkn2a (cyclin dependent kinase inhibitor 2A): Cdkn2a<tm1Cjs>/Cdkn2a<tm1Cjs> PMID:9393858
- Cdkn2c (cyclin dependent kinase inhibitor 2C): Cdkn2c<tm1Bbd>/Cdkn2c<tm1Bbd> PMID:10880462
- Chd2 (chromodomain helicase DNA binding protein 2): Chd2<Gt(RRBO46)Byg>/Chd2<+> PMID:19137022
- Cop1 (COP1, E3 ubiquitin ligase): Cop1<Gt(XR0653)1.1Wtsi>/Cop1<Gt(XR0653)1.1Wtsi> PMID:21403399
- E2f1 (E2F transcription factor 1): E2f1<tm1Meg>/E2f1<tm1Meg> PMID:8653790
- Egr1 (early growth response 1): Egr1<tm1Jmi>/Egr1<tm1Jmi> PMID:17420284
- Epm2a (epilepsy, progressive myoclonic epilepsy, type 2 gene alpha): Epm2a<Tg(TcraK,TcrbK)TG-BFlv>/Epm2a<+> PMID:16959610
- Fdxr (ferredoxin reductase): Fdxr<tm1Xch>/Fdxr<+> PMID:28747430
- H2ax (H2A.X variant histone): H2ax<tm1Fwa>/H2ax<tm1Fwa> PMID:12914700
- Hace1 (HECT domain and ankyrin repeat containing, E3 ubiquitin protein ligase 1): Hace1<tm1Pngr>/Hace1<tm1Pngr> PMID:17694067
- Ifng (interferon gamma): Ifng<tm1Ts>/Ifng<tm1Ts> PMID:12093877
- Igh (immunoglobulin heavy chain complex): Igh<tm1(PAX5)Mbu>/Igh<tm1(PAX5)Mbu> PMID:16968900; Igh<tm1(PAX5)Mbu>/Igh<+> PMID:16968900
- Igh-V (immunoglobulin heavy chain variable region): Igh-V<tm1(Igh-Vx24)Hmb>/Igh-V<tm1(Igh-Vx24)Hmb> PMID:10210326
- Ikzf1 (IKAROS family zinc finger 1): Ikzf1<tm1.1(Pax5)Mbu>/Ikzf1<+> PMID:16968900; Ikzf1<plstc>/Ikzf1<+> PMID:12871645
- Kras (Kras proto-oncogene, GTPase): Kras<tm3Tyj>/Kras<tm3Tyj> PMID:27462406; Kras<tm2Tyj>/Kras<+> PMID:11323676; Kras<tm3Tyj>/Kras<+> PMID:11323676
- Lig4 (ligase IV, DNA, ATP-dependent): Lig4<tm2.1Fwa>/Lig4<tm2.1Fwa> PMID:20133615
- Mcm4 (minichromosome maintenance complex component 4): Mcm4<chaos3>/Mcm4<chaos3> PMID:20838603
- Mdm2 (MDM2 proto-oncogene): Mdm2<tm2.1Snj>/Mdm2<tm2.1Snj> PMID:22624716
- Mgmt (O-6-methylguanine-DNA methyltransferase): Mgmt<tm1Mse>/Mgmt<tm1Mse> PMID:9560238
- Mir146 (microRNA 146): Mir146<tm1.1Bal>/Mir146<tm1.1Bal> PMID:21576471
- Mlh1 (mutL homolog 1): Mlh1<tm1Rak>/Mlh1<tm1Rak> PMID:10096563; Mlh1<tm1Mse>/Mlh1<tm1Mse> PMID:9560238; Mlh1<tm1Rak>/Mlh1<tm1Rak> PMID:19805137; 1 more
- Msh2 (mutS homolog 2): Msh2<tm1Htr>/Msh2<tm1Htr> PMID:7628020; Msh2<tm1Htr>/Msh2<tm1Htr> PMID:9443401
- Mtf1 (metal response element binding transcription factor 1): Mtf1<Thyls-BALB/c>/Mtf1<Thyls-BALB/c> PMID:11526516; Mtf1<Thyls-BALB/c>/Mtf1<Thyls-MSM> PMID:11526516
- Nbn (nibrin): Nbn<tm1Xu>/Nbn<tm1Xu> PMID:11889050; Nbn<tm1Zqw>/Nbn<+> PMID:14612522
- Ndrg2 (N-myc downstream regulated gene 2): Ndrg2<tm1Kmori>/Ndrg2<tm1Kmori> PMID:24569712; Ndrg2<tm1Kmori>/Ndrg2<+> PMID:24569712
- Pml (promyelocytic leukemia): Pml<tm1.1Ews>/Pml<tm1.1Ews> PMID:29191918
- Pms2 (PMS1 homolog2, mismatch repair system component): Pms2<tm1.1Wed>/Pms2<tm1.1Wed> PMID:20624957
- Pold1 (polymerase (DNA directed), delta 1, catalytic subunit): Pold1<tm1Bdp>/Pold1<tm1Bdp> PMID:11385474; Pold1<tm1.1Bdp>/Pold1<tm1.1Bdp> PMID:19805137
- Pole4 (polymerase (DNA-directed), epsilon 4 (p12 subunit)): Pole4<tm1(KOMP)Vlcg>/Pole4<tm1(KOMP)Vlcg> PMID:29754823
- Prdx1 (peroxiredoxin 1): Prdx1<tm1Rave>/Prdx1<tm1Rave> PMID:12891360
- Prf1 (perforin 1 (pore forming protein)): Prf1<tm1Sdz>/Prf1<tm1Sdz> PMID:12093877
- Prkdc (protein kinase, DNA activated, catalytic polypeptide): Prkdc<scid>/Prkdc<scid> PMID:6823332; Prkdc<scid>/Prkdc<scid> PMID:15879151; Prkdc<tm1Gcl>/Prkdc<tm1Gcl> PMID:9990036
- Pten (phosphatase and tensin homolog): Pten<tm1Mak>/Pten<+> PMID:9799734; Pten<tm1.1Gle>/Pten<+> PMID:20194734; Pten<tm2.1Gle>/Pten<+> PMID:20194734; 1 more
- Rad50 (RAD50 double strand break repair protein): Rad50<tm2Jpt>/Rad50<tm2Jpt> PMID:12208847
- Rc3h1 (RING CCCH (C3H) domains 1): Rc3h1<san>/Rc3h1<+> PMID:22700722
- Rgsc142: Rgsc142/Rgsc142<+>
- Rnf8 (ring finger protein 8): Rnf8<Gt(RRR260)Byg>/Rnf8<Gt(RRR260)Byg> PMID:20385750; Rnf8<Gt(AS0574)Wtsi>/Rnf8<Gt(AS0574)Wtsi> PMID:20385750
- Runx1 (runt related transcription factor 1): Runx1<tm1Spe>/Runx1<+> PMID:12499254
- Skil (SKI-like proto-oncogene): Skil<tm1Sis>/Skil<+> PMID:10811619
- Spi1 (Spi-1 proto-oncogene): Spi1<tm1.1Dgt>/Spi1<tm1.1Dgt> PMID:15146183; Spi1<tm1.3Dgt>/Spi1<tm1.3Dgt> PMID:16311598; Spi1<tm1.3Dgt>/Spi1<tm1.3Dgt> PMID:15146183
- Srpx (sushi-repeat-containing protein): Srpx<tm1Hzi>/Srpx<tm1Hzi> PMID:17088259
- Stk38 (serine/threonine kinase 38): Stk38<tm1Hem>/Stk38<tm1Hem> PMID:20551432; Stk38<tm1Hem>/Stk38<+> PMID:20551432
- Tcf3 (transcription factor 3): Tcf3<tm2Wein>/Tcf3<tm2Wein> PMID:9584174; Tcf3<tm1Wein>/Tcf3<tm1Wein> PMID:9372963
- Thim (thymoma insertional mutation): Thim<Tg(Myh6-TGFB1)1Ljf>/Thim<+> PMID:10644977
- Trp53 (transformation related protein 53): Trp53<tm1Brd>/Trp53<tm1Brd> PMID:17417627; Trp53<tm1Sia>/Trp53<tm1Sia> PMID:7504233; Trp53<tm1Tyj>/Trp53<tm1Tyj> PMID:14702042; 23 more
- Trp53bp1 (transformation related protein 53 binding protein 1): Trp53bp1<tm1Jc>/Trp53bp1<tm1Jc> PMID:12640136
- Trp53bp2 (transformation related protein 53 binding protein 2): Trp53bp2<tm1Xlu>/Trp53bp2<+> PMID:16702401
- Trp73 (transformation related protein 73): Trp73<tm1Mak>/Trp73<tm1Mak> PMID:18805989; Trp73<tm1Mak>/Trp73<+> PMID:18805989; Trp73<tm1Fmc>/Trp73<+> PMID:15837625
- Uimc1 (ubiquitin interaction motif containing 1): Uimc1<tm1.2Amj>/Uimc1<tm1.2Amj> PMID:22896338
- Xrcc6 (X-ray repair cross complementing 6): Xrcc6<tm1Fwa>/Xrcc6<tm1Fwa> PMID:9390689
- Zeb1 (zinc finger E-box binding homeobox 1): Zeb1<tm1Yhi>/Zeb1<tm1Yhi> PMID:18467597

Phenotype: increased T cell derived lymphoma incidence
higher than normal incidence of a group of heterogeneous lymphoid tumors representing malignant transformations of T-lymphocytes
Identifier: MP:0002024
Parent terms: is a increased thymus tumor incidence; is a increased lymphoma incidence
Child terms with annotated genes: increased lymphoblastic lymphoma incidence (1)
